RNF224 (Homo sapiens): relations recorded in curated interaction databases

RNF224 interacts with UBE2D2 (BioGRID) [PMID 29643511].